Endoplasmic reticulum chaperone BiP (HSPA5)
Therapeutic Target Database, clinical trial target

Gene: HSPA5
Synonyms: Immunoglobulin heavy chainbinding protein; Immunoglobulin heavy chain-binding protein; Heat shock protein family A member 5; Heat shock protein 70 family protein 5; Heat shock 70 kDa protein 5; HSP70 family protein 5; GRP78; GRP-78; Endoplasmic reticulum lumenal Ca(2+)binding protein grp78; Binding-immunoglobulin protein; BiP; 78 kDa glucose-regulated protein
Class: Acid anhydride hydrolase
EC number: EC 3.6.4.10
Function: Involved in the correct folding of proteins and degradation of misfolded proteins via its interaction with DNAJC10/ERdj5, probably to facilitate the release of DNAJC10/ERdj5 from its substrate. Acts as a key repressor of the ERN1/IRE1-mediated unfolded protein response (UPR). In the unstressed endoplasmic reticulum, recruited by DNAJB9/ERdj4 to the luminal region of ERN1/IRE1, leading to disrupt the dimerization of ERN1/IRE1, thereby inactivating ERN1/IRE1. Accumulation of misfolded protein in the endoplasmic reticulum causes release of HSPA5/BiP from ERN1/IRE1, allowing homodimerization and subsequent activation of ERN1/IRE1. Plays an auxiliary role in post-translational transport of small presecretory proteins across endoplasmic reticulum (ER). May function as an allosteric modulator for SEC61 channel-forming translocon complex, likely cooperating with SEC62 to enable the productive insertion of these precursors into SEC61 channel. Appears to specifically regulate translocation of precursors having inhibitory residues in their mature region that weaken channel gating. Endoplasmic reticulum chaperone that plays a key role in protein folding and quality control in the endoplasmic reticulum lumen.

Drugs by highest clinical status
Phase 1: SAM-6; IT-139 (inhibitor); NKP-1339 (inhibitor)
